# positive regulation of base-excision repair

Organism: Homo sapiens
Source: miEAA, miRPathDB GO Biological process mature

microRNAs (1):
- hsa-miR-331-3p
